Compound: Celastrol
Species: Homo sapiens
Database: DSigDB
Evidence: kinase inhibitor profiling, MRC panel

Targets (1):
- AURKB (aurora kinase B): 11.0% of control activity at 5.00uM
